Set: Rectal Abscess
Species: Homo sapiens
Database: Harmonizome dataset DisGeNET Gene-Phenotype Associations
Description: A collection of pus in the area of the rectum. (Human Phenotype Ontology, HP_0005224)
Link: https://www.disgenet.org/browser/0/1/0/C0149770
Set type: phenotype
Association: gene-phenotype associations curated from genetic association studies
Measurement: genetic association by data aggregation from genome-wide association and other genetic association studies

Genes (9):
- CYBA (cytochrome b-245 alpha chain)
- CYBB (cytochrome b-245 beta chain)
- IL10RB (interleukin 10 receptor subunit beta)
- ITGB2 (integrin subunit beta 2)
- NCF1 (neutrophil cytosolic factor 1)
- NCF2 (neutrophil cytosolic factor 2)
- RAC2 (Rac family small GTPase 2)
- TTC7A (tetratricopeptide repeat domain 7A)
- VANGL1 (VANGL planar cell polarity protein 1)
